Organism: Homo sapiens
Source: miEAA, GO Annotations indirect mature

microRNAs (13):
hsa-miR-574-5p, hsa-miR-3689f, hsa-miR-511-3p, hsa-miR-4648, hsa-miR-3689e, hsa-miR-3689b-5p, hsa-miR-3689a-5p, hsa-miR-3161, hsa-miR-190a-5p, hsa-miR-190b-5p, hsa-miR-6867-5p, hsa-miR-92b-5p, hsa-miR-6818-5p

microRNA set: protein localization to ciliary inversin compartment (GO:1904108)
